# EMP24

Organism: Saccharomyces cerevisiae
Source: YeastEnrichr library PPI Hubs BioGRID 2018
Set type: interaction partners of the named gene

Genes (83):
STM1, ATG23, TPO2, ATG8, GAS3, PRM10, PHO86, TMN2, HSP104, GLO3, YPS1, ATG9, VPS15, ARR3, UGA4, SEC31, ALG5, NOP1, ERP3, SUR2, NAB2, ELO2, ATG27, HMO1, ESS1,
ERV29, SSB2, ERP5, RRT6, TAT1, PMP2, STE24, CWP2, YHR140W, PMT2, SRP102, RPN5, ERP4, SHR3, SRO9, YET1, ERP1, SEC61, DHH1, DNF1, MST27, SSA1, PBP4, SNL1, ERP2,
SEC13, ALG1, YRA1, SEC24, NMD5, TSC13, VPS34, EPT1, CPT1, GAS1, PAT1, GSY1, EMP24, SED5, SEC23, SSB1, VPS30, SCS2, SAR1, OPT2, PUF3, BFR1, GSF2, ERV25, PRP40,
ELO3, ERP6, SND3, IFA38, CCW14, PMT1, OST4, ERG25
